Organism: Mus musculus
Source: DIANA-TarBase v9

Targets supported by HITS-CLIP (253):
Abat, Abca5, Abcc2, Abcc3, Acaca, Acin1, Acp5, Actr1b, Adam10, Adipor2, Adnp, Adora2b, Agxt2, Ak2, Ap2b1, Apex1, Aqr, Arcn1, Arhgef15, Arid2, Arpc3, Asah2, Baiap2, Baz2a, Bcl9,
Bltp3b, Bmp1, Bnc1, Brd8, Brwd1, Calr, Cavin2, Cbx5, Cdin1, Cep350, Ces1e, Ces1f, Cflar, Chek2, Clic1, Clic4, Cmah, Col18a1, Col4a2, Copa, Coro1c, Cp, Cpb2, Cpn1, Cpox,
Cps1, Cs, Ctdnep1, Ctsb, Ctsd, Cxcl1, Cyrib, Dcp1a, Dctn1, Ddx3y, Dffa, Dglucy, Dlst, Dna2, Dnpep, Dpyd, Dsg2, Dync1li1, Eif3a, Eif4g2, Elk4, Elovl2, Elovl3, Enkd1, Ep400,
Ercc2, Erf, Erg28, Esco2, Etf1, Etv6, F2rl2, F5, Fbxl3, Fhip1a, Flnb, Fndc3a, Foxo3, Foxp1, Fpgs, Fryl, Fzd8, Gar1, Gfpt1, Gldc, Gm20716, Gmppa, Gripap1, Gsta3, H13,
Hibadh, Hmox2, Hnrnpu, Iars2, Ifngr2, Ikzf4, Ilk, Immt, Inpp4a, Inppl1, Ipo13, Ipo4, Iqgap2, Ireb2, Jup, Kdm5c, Khdrbs1, Kif16b, Kifc3, Klhl15, Kmt2a, Lcp1, Lrp1, Lrrc8c, Mad2l2,
Mau2, Mboat7, Mex3d, Mia3, Mindy2, Mtmr1, Mtor, Myadm, Myo5b, Myo6, Nacc1, Nadk2, Nbn, Nckap1, Ncoa2, Nek7, Net1, Nfatc2, Nfe2l1, Noa1, Notch1, Notch2, Nr4a1, Nrn1, Nsd1,
Nsf, Optn, Orc2, Ormdl3, Osbpl1a, Oxr1, P4hb, Pak2, Pals1, Pcgf3, Pdcd4, Pdcd6ip, Pde4dip, Pdk2, Pdlim1, Pdp2, Pfkl, Phf3, Pi4kb, Pias1, Pigm, Plekha6, Plscr3, Pold2, Pou2f1,
Ppp2r3a, Ppp4r4, Ppp6r3, Prkag2, Prpf40a, Ptch1, Pum1, Pwp1, Rabepk, Rabggtb, Rap2a, Rb1, Rbfox2, Rbis, Rdh7, Rgmb, Rhoq, Rictor, Rnf31, Rock2, Saa4, Sel1l, Selenof, Serinc5, Serpinb9,
Sertad3, Shank2, Slc16a10, Slc2a2, Slc30a9, Slc35b2, Slc38a4, Slc3a1, Smarca2, Smchd1, Snrnp200, Snx2, Snx5, Spart, Spg21, Stat1, Steap4, Stil, Stk11, Stradb, Strn3, Tbc1d23, Tbc1d4, Tcf7l2, Tfe3,
Tial1, Tln1, Tm2d2, Tmtc3, Tnrc6a, Toe1, Togaram1, Trappc10, Ttll12, Tubgcp4, Uba1, Ube2q1, Ube2q2, Ubr3, Uggt1, Vcpip1, Vps35, Wdr11, Wdr81, Wwtr1, Ypel2, Zeb2, Zfand5, Zfp281, Zmiz1,
Zmym3, Zswim5, Zswim6

microRNA: mmu-miR-574-5p
